Organism: Homo sapiens
Source: GTRD 20.06 (part 1 of 5)
Method: at least one ChIP-seq meta-cluster of the factor in the promoter, -1000 to +100 bp from the transcription start site

Bound genes (14908):
A1BG, A1BG-AS1, A3GALT2, AAAS, AACS, AADAT, AAGAB, AAK1, AAMDC, AAMP, AARD, AARS1, AARS2, AASDHPPT, AATBC, AATF, ABALON, ABAT, ABCA1, ABCA17P, ABCA2, ABCA3, ABCA5, ABCA7, ABCB10,
ABCB4, ABCB6, ABCB9, ABCC1, ABCC11, ABCC3, ABCC4, ABCC5, ABCC8, ABCC9, ABCD3, ABCF1, ABCF2, ABCF3, ABCG1, ABCG2, ABCG4, ABHD1, ABHD10, ABHD11, ABHD14A, ABHD14A-ACY1, ABHD14B, ABHD15, ABHD16A,
ABHD17A, ABHD17B, ABHD17C, ABHD2, ABHD3, ABHD4, ABHD5, ABHD6, ABHD8, ABI2, ABI3, ABITRAM, ABL1, ABL2, ABLIM2, ABLIM3, ABR, ABRAXAS1, ABRAXAS2, ABT1, ABTB1, ABTB2, ABTB3, AC000035.1, AC000067.1,
AC001226.1, AC002094.4, AC002310.2, AC002310.4, AC002368.1, AC002456.1, AC002470.1, AC003070.1, AC003101.2, AC003102.1, AC003986.2, AC004156.1, AC004528.1, AC004528.2, AC004637.1, AC004771.3, AC004771.4, AC004803.1, AC004825.2, AC004839.2, AC004854.2, AC004882.2, AC004895.1, AC004908.2, AC005224.1,
AC005225.2, AC005229.4, AC005288.1, AC005329.2, AC005332.1, AC005342.1, AC005391.1, AC005486.1, AC005523.1, AC005586.2, AC005597.1, AC005606.2, AC005696.1, AC005759.1, AC005779.2, AC005785.1, AC005786.2, AC005920.1, AC005954.2, AC006058.3, AC006449.6, AC006483.2, AC007029.1, AC007250.1, AC007375.3,
AC007384.1, AC007405.2, AC007405.3, AC007563.2, AC007637.1, AC007656.2, AC007663.3, AC007686.3, AC007834.1, AC007881.3, AC008060.2, AC008115.1, AC008115.3, AC008403.3, AC008406.3, AC008443.4, AC008608.2, AC008622.2, AC008667.3, AC008667.4, AC008676.1, AC008686.1, AC008735.1, AC008735.2, AC008736.2,
AC008738.1, AC008750.5, AC008763.1, AC008764.6, AC008878.4, AC008897.2, AC009065.1, AC009088.1, AC009118.2, AC009126.1, AC009133.2, AC009133.3, AC009133.4, AC009163.7, AC009309.1, AC009403.2, AC009495.3, AC009560.1, AC009570.1, AC009720.1, AC009812.1, AC009961.1, AC010198.1, AC010223.1, AC010271.2,
AC010319.3, AC010336.1, AC010487.3, AC010504.1, AC010654.1, AC010729.2, AC010735.2, AC010761.2, AC010761.5, AC010761.6, AC010913.1, AC010969.1, AC010973.2, AC010980.1, AC010997.2, AC010997.3, AC010997.5, AC011445.1, AC011445.2, AC011455.1, AC011461.1, AC011676.4, AC011815.1, AC011815.2, AC012150.1,
AC012306.2, AC012313.7, AC012313.9, AC012358.3, AC012485.1, AC012531.1, AC012615.1, AC012676.3, AC013394.1, AC013565.3, AC013726.1, AC013731.1, AC015712.1, AC015726.2, AC015795.1, AC015802.4, AC015813.4, AC015849.2, AC015871.4, AC015912.3, AC015917.2, AC015936.2, AC016027.1, AC016257.1, AC016405.2,
AC016773.1, AC016831.1, AC017083.1, AC017100.1, AC017116.1, AC018553.1, AC018653.1, AC018680.1, AC018730.1, AC018766.1, AC018926.2, AC019131.1, AC019257.2, AC020558.2, AC020659.2, AC020765.2, AC020910.5, AC020922.4, AC021016.3, AC021087.4, AC021188.1, AC021224.1, AC021491.1, AC021549.1, AC022007.1,
AC022098.2, AC022098.4, AC022113.1, AC022144.1, AC022154.1, AC022167.2, AC022182.1, AC022188.1, AC022364.1, AC022509.3, AC022613.2, AC022784.3, AC022916.1, AC023509.3, AC023790.2, AC024267.6, AC024651.2, AC025262.1, AC025287.2, AC025766.1, AC026191.1, AC026202.2, AC026202.3, AC026471.1, AC026471.3,
AC026691.1, AC026770.1, AC026803.2, AC027088.1, AC027288.1, AC027307.1, AC027449.1, AC027601.4, AC027644.3, AC034102.3, AC034102.6, AC040904.1, AC040914.1, AC040934.1, AC040977.1, AC048341.2, AC055811.3, AC061961.1, AC063965.1, AC064801.1, AC064836.3, AC067750.1, AC067751.1, AC067930.1, AC068205.1,
AC068234.3, AC068418.1, AC068473.5, AC068580.1, AC068724.1, AC068790.6, AC068987.2, AC069148.1, AC069185.1, AC069213.1, AC073046.1, AC073050.1, AC073263.2, AC073314.1, AC073389.1, AC073508.3, AC073842.2, AC073957.1, AC074032.1, AC074044.1, AC074050.2, AC074183.1, AC074212.1, AC078802.1, AC078846.1,
AC078909.1, AC079174.1, AC079305.1, AC079305.3, AC079313.2, AC079336.1, AC079447.1, AC079610.1, AC079790.1, AC079834.2, AC080013.5, AC080188.1, AC083843.2, AC083880.1, AC084018.1, AC084018.2, AC084125.1, AC084809.1, AC084864.1, AC087239.1, AC087289.2, AC087289.5, AC087623.2, AC087752.3, AC090115.1,
AC090607.5, AC090630.1, AC090826.2, AC090844.2, AC090912.1, AC091045.1, AC091133.3, AC091212.1, AC091271.1, AC091564.5, AC091588.1, AC091965.1, AC092069.1, AC092117.1, AC092119.3, AC092143.2, AC092171.4, AC092468.1, AC092535.4, AC092720.1, AC092807.3, AC092839.2, AC092944.1, AC093152.1, AC093249.2,
AC093503.1, AC093503.2, AC093512.1, AC093620.1, AC093677.2, AC093702.1, AC093904.1, AC097724.1, AC098614.1, AC098850.2, AC098934.4, AC099343.2, AC099518.6, AC099567.1, AC099684.3, AC099786.3, AC099811.5, AC100778.3, AC100791.3, AC100793.2, AC100835.1, AC103591.3, AC103702.1, AC103724.3, AC103952.1,
AC104129.1, AC104187.1, AC104472.1, AC104564.2, AC104564.3, AC104564.4, AC104662.2, AC104758.2, AC104985.1, AC105137.2, AC105935.1, AC106028.2, AC106739.1, AC106782.5, AC106789.1, AC106886.3, AC107373.2, AC108134.2, AC108142.1, AC108488.1, AC108751.4, AC108752.1, AC110285.6, AC110769.1, AC110769.2,
AC112236.2, AC112907.1, AC112907.3, AC113189.1, AC113398.2, AC114271.1, AC114488.3, AC114730.1, AC114956.3, AC116021.1, AC116036.2, AC116351.2, AC117383.1, AC117394.2, AC118553.1, AC118755.2, AC119403.1, AC119427.1, AC120024.1, AC120498.9, AC121338.2, AC121757.1, AC124067.1, AC126175.2, AC126177.3,
AC126763.1, AC126773.6, AC127002.2, AC128687.2, AC130343.2, AC132872.1, AC133550.3, AC133552.5, AC134043.2, AC134349.1, AC134682.1, AC134772.1, AC135048.3, AC135050.3, AC135050.5, AC135178.4, AC136475.4, AC137579.1, AC137590.2, AC137630.3, AC137894.1, AC138207.4, AC138466.1, AC139149.1, AC139493.2,
AC139530.1, AC139887.1, AC142472.1, AC144831.1, AC145124.1, AC145207.1, AC145207.2, AC145207.7, AC145285.3, AC147067.1, AC211433.2, AC211476.2, AC233280.1, AC233992.1, AC233992.3, AC239799.1, AC242426.2, AC242426.3, AC243585.2, AC243829.1, AC244453.2, AC254629.1, ACAA1, ACAA2, ACACA,
ACACB, ACAD10, ACAD11, ACAD8, ACAD9, ACADL, ACADM, ACADS, ACADSB, ACADVL, ACAP1, ACAP2, ACAP3, ACAT1, ACAT2, ACBD3, ACBD4, ACBD5, ACBD7, ACCS, ACD, ACER2, ACER3, ACHE, ACKR2,
ACLY, ACO1, ACO2, ACOT11, ACOT13, ACOT7, ACOT9, ACOX1, ACOX3, ACOXL, ACP2, ACP5, ACP6, ACP7, ACRBP, ACSF2, ACSF3, ACSL3, ACSL4, ACSL6, ACSS2, ACSS3, ACTA1, ACTB, ACTG1,
ACTG1P25, ACTL6B, ACTMAP, ACTN1, ACTN2, ACTN3, ACTN4, ACTR10, ACTR2, ACTR3, ACTR3B, ACTR3C, ACTR5, ACTR6, ACTR8, ACVR1, ACVR1B, ACVR1C, ACVR2A, ACVR2B, ACVR2B-AS1, ACVRL1, ACY1, ACYP1, ACYP2,
ADA, ADAD1, ADAD2, ADAM10, ADAM11, ADAM12, ADAM15, ADAM17, ADAM19, ADAM1B, ADAM22, ADAM23, ADAM32, ADAM8, ADAM9, ADAMTS1, ADAMTS10, ADAMTS13, ADAMTS14, ADAMTS15, ADAMTS16, ADAMTS16-DT, ADAMTS17, ADAMTS18, ADAMTS19,
ADAMTS20, ADAMTS3, ADAMTS7P1, ADAMTSL3, ADAMTSL4, ADAMTSL5, ADAP1, ADAP2, ADARB1, ADAT2, ADAT3, ADCK2, ADCK5, ADCY1, ADCY10P1, ADCY3, ADCY4, ADCY6, ADCY6-DT, ADCY7, ADCY8, ADCY9, ADD1, ADD2, ADD3,
ADD3-AS1, ADGB, ADGB-DT, ADGRA2, ADGRA3, ADGRA3P1, ADGRB2, ADGRB3, ADGRE3, ADGRF3, ADGRG1, ADGRG2, ADGRG6, ADGRL1, ADGRL1-AS1, ADGRL3, ADGRL4, ADGRV1, ADH5, ADHFE1, ADI1, ADIPOR1, ADIPOR2, ADISSP, ADK,
ADM, ADM2, ADNP, ADNP-AS1, ADNP2, ADO, ADORA1, ADORA2A, ADORA2B, ADPGK, ADPRH, ADPRM, ADPRS, ADRA1B, ADRA1D, ADRA2A, ADRA2B, ADRA2C, ADRB1, ADRM1, ADSL, ADSS1, ADSS2, AEBP2, AEN,
AF067845.5, AF106564.1, AF111167.1, AF129408.1, AF186192.3, AF213884.3, AFAP1, AFAP1L1, AFDN, AFF1, AFF2, AFF3, AFF4, AFF4-DT, AFG1L, AFG2A, AFG3L1P, AFG3L2, AFMID, AFTPH, AGA, AGAP1, AGAP2, AGAP3, AGBL2,
AGBL3, AGBL4, AGBL5, AGBL5-AS1, AGFG1, AGK, AGK-DT, AGL, AGO1, AGO2, AGO3, AGO4, AGPAT1, AGPAT2, AGPS, AGPS-DT, AGRN, AGTPBP1, AGTR1, AHCTF1, AHCY, AHCYL1, AHCYL2, AHDC1, AHI1,
AHI1-DT, AHNAK, AHNAK2, AHRR, AHSA1, AHSA2P, AIDA, AIF1L, AIFM3, AIG1, AIMP2, AIP, AIRE, AIRIM, AJ003147.1, AJ003147.2, AJ239328.1, AJM1, AJUBA, AK1, AK2, AK3, AK4, AK5, AK6,
AK7, AK9, AKAP1, AKAP1-DT, AKAP10, AKAP11, AKAP12, AKAP17A, AKAP19, AKAP2, AKAP3, AKAP5, AKAP7, AKAP8, AKAP8L, AKAP9, AKIP1, AKIRIN1, AKIRIN2, AKR1A1, AKR1B1, AKR1D1, AKR7A2, AKT1, AKT1S1,
AKT2, AKT3, AKTIP, AL008635.1, AL009181.1, AL020996.1, AL020997.2, AL021878.2, AL022313.2, AL023653.1, AL023803.3, AL023806.1, AL023881.1, AL031186.1, AL031432.3, AL031665.2, AL031710.2, AL031848.2, AL033528.2, AL034548.1, AL034550.1, AL035420.3, AL035425.2, AL035701.1, AL049597.2,
AL049780.2, AL049796.1, AL049840.4, AL049870.3, AL049874.3, AL080276.2, AL109614.1, AL109811.4, AL109923.1, AL109945.1, AL117335.1, AL117379.1, AL118522.1, AL121578.3, AL121761.1, AL121820.2, AL121906.1, AL121992.2, AL122125.1, AL132642.1, AL133255.1, AL133346.1, AL133396.2, AL133499.1, AL135905.1,
AL135960.1, AL136131.3, AL136141.1, AL136172.1, AL136301.1, AL136309.4, AL136982.7, AL137009.1, AL137060.3, AL137802.2, AL137856.1, AL138762.1, AL138831.1, AL138831.2, AL138885.2, AL138895.1, AL138966.2, AL138995.1, AL139035.1, AL139123.1, AL139246.1, AL139246.5, AL139286.2, AL139287.1, AL139288.1,
AL139384.2, AL139412.1, AL139424.1, AL157871.6, AL157904.1, AL158055.1, AL158151.3, AL158211.3, AL158835.2, AL160291.1, AL160313.1, AL160411.1, AL161645.1, AL161669.3, AL161729.1, AL161756.1, AL161772.1, AL161785.3, AL161937.1, AL162231.2, AL162274.1, AL162386.2, AL353622.2, AL353708.1, AL353708.3,
AL353732.1, AL353771.1, AL353801.3, AL353803.2, AL353803.4, AL354811.1, AL354892.1, AL355001.2, AL355075.4, AL355310.3, AL355490.2, AL356441.1, AL356652.1, AL356859.1, AL357078.1, AL357314.1, AL358472.4, AL358473.1, AL359182.1, AL359258.2, AL359317.1, AL359397.1, AL359710.1, AL359711.2, AL359764.1,
AL359878.1, AL359915.1, AL360012.1, AL360182.2, AL365295.1, AL365436.2, AL390719.2, AL390816.2, AL390866.1, AL391069.3, AL391262.1, AL392046.1, AL392172.1, AL442128.2, AL445237.1, AL445288.1, AL445645.1, AL449423.1, AL450344.3, AL450992.1, AL451085.1, AL512288.1, AL512380.2, AL512598.1, AL512604.3,
AL512625.2, AL513211.1, AL513314.2, AL589765.4, AL589843.1, AL590714.1, AL590787.1, AL591845.1, AL592166.1, AL592295.4, AL592494.2, AL596094.1, AL596442.2, AL627171.1, AL645608.1, AL645941.1, AL645941.3, AL662797.1, AL663074.1, AL691403.2, AL691432.2, AL713866.1, AL731577.2, AL732314.6, AL807752.3,
ALAD, ALAS1, ALCAM, ALDH16A1, ALDH18A1, ALDH1A2, ALDH1A3, ALDH1A3-AS1, ALDH1B1, ALDH1L1, ALDH1L2, ALDH2, ALDH3A2, ALDH3B1, ALDH4A1, ALDH5A1, ALDH6A1, ALDH7A1, ALDH9A1, ALDOA, ALDOC, ALG1, ALG11, ALG12, ALG13,
ALG1L9P, ALG2, ALG3, ALG5, ALG6, ALG8, ALG9, ALK, ALKAL2, ALKBH2, ALKBH3, ALKBH4, ALKBH5, ALKBH7, ALMS1, ALOX12, ALOX12B, ALOX5, ALOXE3, ALS2, ALX1, ALYREF, AMACR, AMD1, AMDHD1,
AMDHD2, AMER1, AMER3, AMFR, AMH, AMIGO1, AMIGO2, AMMECR1, AMMECR1L, AMN, AMN1, AMN1-AS1, AMOT, AMOTL1, AMOTL2, AMPD2, AMPD3, AMPH, AMZ1, AMZ2, AMZ2P1, ANAPC10, ANAPC11, ANAPC13, ANAPC16,
ANAPC2, ANAPC4, ANAPC5, ANAPC7, ANG, ANGEL1, ANGEL2, ANGPTL2, ANGPTL4, ANGPTL6, ANHX, ANK1, ANK3, ANKAR, ANKDD1A, ANKDD1B, ANKEF1, ANKH, ANKHD1, ANKHD1-DT, ANKHD1-EIF4EBP3, ANKIB1, ANKLE2, ANKMY1, ANKMY2,
ANKRD10, ANKRD11, ANKRD12, ANKRD13A, ANKRD13B, ANKRD13C, ANKRD13C-DT, ANKRD13D, ANKRD17, ANKRD17-DT, ANKRD18B, ANKRD19P, ANKRD20A3P, ANKRD20A5P, ANKRD20A8P, ANKRD23, ANKRD24, ANKRD27, ANKRD28, ANKRD29, ANKRD30A, ANKRD30BL, ANKRD31, ANKRD33, ANKRD33B,
ANKRD34A, ANKRD34C-AS1, ANKRD35, ANKRD36, ANKRD36B, ANKRD36C, ANKRD37, ANKRD39, ANKRD40, ANKRD44, ANKRD45, ANKRD46, ANKRD50, ANKRD52, ANKRD53, ANKRD54, ANKRD6, ANKRD9, ANKS1A, ANKS1B, ANKS6, ANKZF1, ANLN, ANO10, ANO2,
ANO3, ANO4, ANO7, ANO8, ANO9, ANOS1, ANP32A, ANP32B, ANP32BP1, ANP32E, ANPEP, ANTKMT, ANTXR1, ANTXR2, ANXA11, ANXA2, ANXA2R, ANXA2R-AS1, ANXA3, ANXA4, ANXA5, ANXA6, AOPEP, AP000282.1, AP000347.2,
AP000640.1, AP000692.2, AP000769.2, AP000781.1, AP000892.1, AP000894.4, AP000911.1, AP000936.1, AP001046.1, AP001062.1, AP001062.2, AP001062.3, AP001107.2, AP001107.3, AP001107.5, AP001160.2, AP001160.3, AP001178.1, AP001267.1, AP001269.4, AP001412.1, AP001432.1, AP001437.1, AP001453.1, AP001619.1,
AP001893.3, AP002433.1, AP002478.2, AP002770.1, AP002807.1, AP003064.2, AP003068.1, AP003119.3, AP003419.2, AP003419.3, AP003559.1, AP003900.1, AP004609.3, AP005264.1, AP005329.3, AP006287.2, AP006621.1, AP006623.1, AP1AR, AP1B1, AP1G1, AP1M1, AP1S1, AP1S3, AP2A1,
AP2A2, AP2M1, AP2S1, AP3B1, AP3B2, AP3D1, AP3M1, AP3M2, AP3S1, AP3S2, AP4B1, AP4E1, AP4M1, AP4S1, AP5M1, AP5S1, AP5Z1, APAF1, APBA2, APBA3, APBB1, APBB2, APBB3, APC, APC2,
APCDD1, APEX1, APH1A, APH1B, API5, APIP, APLF, APLN, APLP1, APLP2, APMAP, APOB, APOLD1, APOLTP, APOM, APOO, APP, APP-DT, APPBP2, APPL1, APRT, APTR, APTX, AQP3, AQP4,
ARAP1, ARAP2, ARB2A, ARC, ARCN1, AREG, ARF1, ARF3, ARF4, ARF5, ARF6, ARFGAP1, ARFGAP2, ARFGAP3, ARFGEF1, ARFGEF1-DT, ARFGEF2, ARFGEF3, ARFIP1, ARFIP2, ARFRP1, ARG2, ARGLU1, ARHGAP1, ARHGAP10,
ARHGAP11B-DT, ARHGAP17, ARHGAP21, ARHGAP22, ARHGAP23, ARHGAP26, ARHGAP27, ARHGAP28, ARHGAP29, ARHGAP29-AS1, ARHGAP31-AS1, ARHGAP32, ARHGAP33, ARHGAP4, ARHGAP40, ARHGAP42, ARHGAP44, ARHGAP45, ARHGAP5, ARHGAP8, ARHGDIA, ARHGDIG, ARHGEF1, ARHGEF10, ARHGEF10L,
ARHGEF11, ARHGEF12, ARHGEF17, ARHGEF18, ARHGEF19, ARHGEF2, ARHGEF2-AS2, ARHGEF25, ARHGEF26, ARHGEF26-AS1, ARHGEF28, ARHGEF3, ARHGEF37, ARHGEF39, ARHGEF4, ARHGEF40, ARHGEF7, ARHGEF9, ARID1A, ARID1B, ARID2, ARID3A, ARID3B, ARID3C, ARID4B,
ARID5A, ARID5B, ARIH1, ARIH2, ARK2C, ARL1, ARL10, ARL13B, ARL14EP, ARL16, ARL2, ARL2-SNX15, ARL2BP, ARL3, ARL4A, ARL4C, ARL4D, ARL5A, ARL5B, ARL6IP1, ARL6IP4, ARL6IP6, ARL8A, ARL8B, ARL8BP1,
ARMC10, ARMC2, ARMC3, ARMC5, ARMC6, ARMC7, ARMC8, ARMC9, ARMCX4, ARMH1, ARMH3, ARMH4, ARNT, ARNT2, ARNT2-DT, ARPC1A, ARPC1B, ARPC2, ARPC3, ARPC4, ARPC4-TTLL3, ARPC5, ARPC5L, ARPIN, ARPIN-AP3S2,
ARPP19, ARPP21, ARRB1, ARRB2, ARRDC1, ARRDC1-AS1, ARRDC2, ARRDC3, ARRDC3-AS1, ARRDC4, ARSA, ARSD, ARSG, ARSJ, ARSK, ART5, ARTN, ARV1, ARVCF, ARX, AS3MT, ASAH1, ASAH2B, ASAP1, ASAP2,
ASAP3, ASB1, ASB13, ASB16-AS1, ASB6, ASCC1, ASCC2, ASCC3, ASF1A, ASF1B, ASH1L, ASH2L, ASIC1, ASIC2, ASIC3, ASIC4, ASL, ASNS, ASPA, ASPDH, ASPG, ASPH, ASPHD1, ASPHD2, ASPNAT,
ASPSCR1, ASRGL1, ASS1, ASS1P7, ASTE1, ASTN2, ASXL1, ASXL2, ASXL3, ATAD1, ATAD2, ATAD2B, ATAD3A, ATAD3B, ATAT1, ATCAY, ATE1, ATF1, ATF3, ATF4, ATF5, ATF7IP, ATF7IP2, ATG101, ATG12,
ATG13, ATG14, ATG16L1, ATG16L2, ATG2A, ATG3, ATG4B, ATG4C, ATG5, ATG7, ATG9A, ATG9B, ATIC, ATL1, ATL2, ATL3, ATM, ATMIN, ATN1, ATOH1, ATOH8, ATOSA, ATOSB, ATOX1, ATP10D,
ATP11A, ATP11B, ATP12A, ATP13A1, ATP13A2, ATP13A3, ATP13A4, ATP1A1-AS1, ATP1A3, ATP1B2, ATP1B3, ATP23, ATP2A1, ATP2A1-AS1, ATP2A2, ATP2A3, ATP2B1, ATP2B1-AS1, ATP2B2, ATP2B3, ATP2C1, ATP2C2, ATP4A, ATP5F1A, ATP5F1B,
ATP5F1C, ATP5F1D, ATP5F1E, ATP5IF1, ATP5MC2, ATP5MC3, ATP5MF, ATP5MF-PTCD1, ATP5MG, ATP5MJ, ATP5PB, ATP5PD, ATP5PF, ATP6AP1, ATP6AP1-DT, ATP6AP2, ATP6V0A1, ATP6V0A2, ATP6V0B, ATP6V0C, ATP6V0CP3, ATP6V0D1, ATP6V0D1-DT, ATP6V0E1, ATP6V0E2,
ATP6V0E2-AS1, ATP6V1A, ATP6V1B2, ATP6V1C1, ATP6V1D, ATP6V1E2, ATP6V1G1, ATP6V1H, ATP7B, ATP8A1, ATP8A2, ATP8B1, ATP8B1-AS1, ATP8B2, ATP8B3, ATP9A, ATP9B, ATPAF1, ATPSCKMT, ATR, ATRAID, ATRN, ATRNL1, ATXN1, ATXN10,
ATXN1L, ATXN2, ATXN2-AS, ATXN2L, ATXN3, ATXN7, ATXN7L1, ATXN7L2, ATXN7L3, ATXN7L3B, ATXN8OS, AUNIP, AUP1, AURKA, AURKAIP1, AURKB, AUTS2, AVIL, AVL9, AVPI1, AVPR1A, AVPR1B, AVPR1B-DT, AVPR2, AXDND1,
AXIN1, AXIN2, AXL, AZI2, AZIN1, AZIN2, B2M, B3GALNT2, B3GALT4, B3GALT5, B3GALT5-AS1, B3GALT6, B3GALT9, B3GAT2, B3GAT3, B3GNT2, B3GNT3, B3GNT4, B3GNT5, B3GNT8, B4GALNT1, B4GALNT2, B4GALNT3, B4GALNT4, B4GALT1,
B4GALT2, B4GALT3, B4GALT4, B4GALT5, B4GALT6, B4GALT7, B4GAT1, B4GAT1-DT, B9D1, BAALC, BABAM2, BACC1, BACE1, BACH2, BAD, BAG1, BAG3, BAG5, BAG6, BAHCC1, BAHD1, BAIAP2, BAIAP2-DT, BAIAP2L1, BAIAP3,
BANF1, BANP, BAP1, BARD1, BARHL1, BARHL2, BARX1, BARX1-DT, BARX2, BASP1, BASP1-AS1, BATF3, BAX, BAZ1A, BAZ1B, BAZ2A, BAZ2B, BAZ2B-AS1, BBC3, BBIP1, BBLN, BBOF1, BBS2, BBS7, BBS7-DT,
BBS9, BBX, BCAM, BCAN, BCAP29, BCAP31, BCAR1, BCAR3, BCAS4, BCAT1, BCAT2, BCCIP, BCDIN3D, BCDIN3D-AS1, BCKDHA, BCKDHB, BCKDK, BCL10, BCL11A, BCL11B, BCL2, BCL2L1, BCL2L11, BCL2L12, BCL2L13,
BCL3, BCL6, BCL6B, BCL7A, BCL7B, BCL7C, BCL9, BCL9L, BCOR, BCORL1, BCR, BCRP8, BCS1L, BDH1, BDNF, BEAN1, BECN1, BEND3, BEND5, BEND6, BEND7, BET1L, BEX3, BFAR, BFSP1,
BHLHE40, BHLHE41, BICC1, BICD1, BICD1-AS1, BICD2, BICDL1, BICDL2, BICRA, BICRA-AS2, BICRAL, BID, BIK, BIN1, BIN2, BIRC2, BIRC3, BIRC5, BIRC6, BIVM, BKGD, BLACE, BLCAP, BLM, BLMH,
BLOC1S2, BLOC1S3, BLOC1S5, BLOC1S5-TXNDC5, BLOC1S6, BLTP1, BLTP2, BLTP3A, BLTP3B, BLTP3B-DT, BLVRA, BLVRB, BLZF1, BMAL1, BMERB1, BMF, BMI1, BMP1, BMP2K, BMP2K-DT, BMP4, BMP7, BMP8A, BMP8B, BMPER,
BMPR1A, BMPR1B, BMPR2, BMS1, BMS1P1, BMS1P4, BMS1P4-AGAP5, BNC1, BNC2, BNIP2, BNIP3, BNIP3L, BNIP3P1, BOC, BOD1, BOD1L1, BOK, BOLA1, BOLA3, BOLA3-DT, BOP1, BORA, BORCS5, BORCS8, BPHL,
BPTF, BRAF, BRAP, BRAT1, BRCA2, BRCC3, BRD1, BRD10, BRD2, BRD3, BRD3OS, BRD4, BRD7, BRD7P5, BRD9, BRF1, BRF2, BRI3, BRICD5, BRINP3, BRIX1, BRK1, BRME1, BRMS1, BRMS1L,
BROX, BRPF1, BRPF3, BRSK1, BRSK2, BRWD1, BRWD3, BSCL2, BSDC1, BSG, BSN, BSN-DT, BTBD1, BTBD10, BTBD19, BTBD2, BTBD3, BTBD6, BTBD7, BTBD9, BTD, BTF3L4, BTG1, BTG2, BTG2-DT,
BTG3, BTN3A2, BTNL12P, BTNL9, BTRC, BUB1, BUB3, BUD13, BUD13-DT, BUD23, BUD31, BX255925.1, BX284668.6, BX322559.1, BX323046.1, BYSL, BZW1, BZW1-AS1, BZW2, C10orf143, C10orf53, C10orf55, C10orf67, C10orf67-AS1, C10orf88,
C10orf88B, C10orf95-AS1, C11orf24, C11orf68, C11orf71, C11orf91, C11orf96, C11orf98, C12orf42, C12orf56, C12orf57, C12orf60, C12orf75, C12orf76, C14orf119, C14orf132, C14orf93, C15orf40, C15orf61, C16orf46, C16orf86, C16orf95, C16orf95-DT, C17orf100, C17orf107,
C17orf113, C17orf58, C17orf67, C17orf75, C18orf32, C18orf54, C19orf12, C19orf25, C19orf38, C19orf44, C19orf47, C19orf48P, C19orf53, C19orf67, C19orf73, C19orf81, C1GALT1, C1GALT1C1, C1GALT1C1L, C1orf122, C1orf159, C1orf167, C1orf167-AS1, C1orf174, C1orf198,
C1orf21, C1orf21-DT, C1orf220, C1orf35, C1orf50, C1orf52, C1orf53, C1orf56, C1orf74, C1QBP, C1QL1, C1QL2, C1QL4, C1QTNF12, C1QTNF2, C1QTNF6, C2, C21orf58, C21orf91, C22orf23, C22orf39, C22orf46P, C2CD2, C2CD2L, C2CD4C,
C2CD5, C2orf15, C2orf42, C2orf68, C2orf72, C2orf76, C2orf92, C3orf18, C3orf38, C3orf62, C3orf70, C3orf80, C3orf85, C4orf33, C4orf36, C4orf46, C5orf24, C5orf47, C5orf52, C5orf63, C6orf120, C6orf132, C6orf136, C6orf141, C6orf47,
C6orf62, C7orf25, C7orf57, C8G, C8orf33, C8orf34, C8orf34-AS1, C8orf44, C8orf58, C8orf76, C8orf82, C8orf88, C9, C9orf163, C9orf43, C9orf72, C9orf78, C9orf85, CA11, CA12, CA2, CA5B, CA7, CA9, CAAP1,
CAB39, CAB39L, CABCOCO1, CABIN1, CABLES1, CABLES2, CABP1, CABP1-DT, CABP4, CABP7-DT, CABYR, CACFD1, CACHD1, CACNA1A, CACNA1D, CACNA1E, CACNA1F, CACNA1H, CACNA2D1, CACNA2D2, CACNA2D3, CACNA2D4, CACNB1, CACNB2, CACNB3,
CACNB4, CACNG2, CACNG4, CACNG5, CACNG6, CACNG7, CACNG8, CACTIN, CACTIN-AS1, CACUL1, CACYBP, CAD, CADM1, CADM2, CADM3, CADM4, CAGE1, CALB2, CALCB, CALCOCO2, CALCR, CALD1, CALHM2, CALHM6, CALM1,
CALM2, CALM3, CALR, CALR3, CALU, CALY, CAMK1, CAMK1D, CAMK2B, CAMK2D, CAMK2G, CAMK2N1, CAMK4, CAMKK1, CAMKK2, CAMKMT, CAMKV, CAMLG, CAMSAP1, CAMSAP2, CAMSAP3, CAMTA1, CAMTA2, CAND1, CAND2,
CANT1, CANX, CAP1, CAP1P2, CAPG, CAPN1, CAPN1-AS1, CAPN10, CAPN10-DT, CAPN12, CAPN14, CAPN15, CAPN5, CAPN7, CAPNS1, CAPRIN1, CAPRIN2, CAPS2, CAPZA1, CAPZA2, CAPZB, CARD10, CARD11, CARD14, CARD19,
CARD9, CARHSP1, CARHSP1-DT, CARM1, CARMIL1, CARMIL2, CARMIL3, CARNMT1, CARS1, CARS2, CASC2, CASC3, CASD1, CASK, CASKIN1, CASKIN2, CASP2, CASP3, CASP6, CASP7, CASP9, CASR, CAST, CASTOR1, CASTOR2,
CASTOR3P, CASZ1, CAT, CATIP-AS1, CATSPER2P1, CATSPERD, CATSPERE, CATSPERG, CATSPERZ, CAV1, CAV2, CAV2-DT, CAVIN1, CAVIN3, CBARP, CBFA2T2, CBFA2T3, CBFB, CBL, CBLB, CBLL1, CBLN3, CBLN4, CBR1, CBR3-AS1,
CBX1, CBX2, CBX3, CBX3P2, CBX4, CBX5, CBX6, CBX7, CBX8, CBY1, CC2D1A, CC2D1B, CC2D2B, CCAR2, CCBE1, CCDC102B, CCDC106, CCDC107, CCDC110, CCDC112, CCDC117, CCDC12, CCDC120, CCDC122, CCDC124,
CCDC125, CCDC126, CCDC127, CCDC13, CCDC134, CCDC136, CCDC137, CCDC137P1, CCDC138, CCDC14, CCDC142, CCDC144A, CCDC144CP, CCDC146, CCDC148, CCDC150, CCDC157, CCDC169, CCDC169-SOHLH2, CCDC17, CCDC170, CCDC171, CCDC178, CCDC18, CCDC183,
CCDC186, CCDC194, CCDC24, CCDC25, CCDC28B, CCDC3, CCDC30, CCDC34, CCDC38, CCDC39-AS1, CCDC40, CCDC42, CCDC43, CCDC47, CCDC51, CCDC57, CCDC59, CCDC62, CCDC63, CCDC66, CCDC68, CCDC69, CCDC7, CCDC71, CCDC71L,
CCDC77, CCDC78, CCDC8, CCDC82, CCDC83, CCDC85A, CCDC85C, CCDC86, CCDC87, CCDC88A, CCDC88B, CCDC88C, CCDC88C-DT, CCDC9, CCDC91, CCDC92, CCDC92B, CCDC97, CCER2, CCHCR1, CCKBR, CCL28, CCM2, CCM2L, CCN1,
CCN3, CCNB1, CCNB2, CCNC, CCND1, CCND2, CCND3, CCNDBP1, CCNE1, CCNE2, CCNF, CCNG2, CCNI, CCNI2, CCNK, CCNL1, CCNP, CCNQ, CCNT1, CCNY, CCNYL1, CCNYL2, CCPG1, CCR10, CCS,
CCSAP, CCSER1, CCSER2, CCT2, CCT3, CCT4, CCT5, CCT6B, CCT6P1, CCT6P3, CCT7, CCZ1P1, CD101-AS1, CD109, CD109-AS1, CD151, CD164, CD164L2, CD274, CD276, CD2AP, CD2BP2, CD302, CD320, CD37,
CD44, CD47, CD55, CD58, CD59, CD6, CD63, CD63-AS1, CD68, CD72, CD81, CD81-AS1, CD82, CD83, CD99, CD99L2, CD99P1, CDC14A, CDC14B, CDC16, CDC20, CDC20-DT, CDC20B, CDC25A, CDC25B,
CDC25C, CDC27, CDC34, CDC37, CDC37L1, CDC37L1-DT, CDC40, CDC42, CDC42BPA, CDC42BPB, CDC42EP1, CDC42EP2, CDC42EP3, CDC42EP4, CDC42SE1, CDC45, CDC50A, CDC7, CDC73, CDCA2, CDCA3, CDCA5, CDCA7, CDCA7L, CDCA8,
CDCP1, CDH1, CDH11, CDH13-AS2, CDH15, CDH2, CDH23, CDH24, CDH8, CDHR1, CDHR2, CDHR3, CDHR5, CDIP1, CDIPT, CDIPTOSP, CDK10, CDK11A, CDK11B, CDK12, CDK13, CDK14, CDK17, CDK18, CDK19,
CDK20, CDK2AP1, CDK2AP2, CDK3, CDK4, CDK5, CDK5R1, CDK5RAP1, CDK5RAP2, CDK5RAP3, CDK6, CDK9, CDKL1, CDKL3, CDKL5, CDKN1A, CDKN1B, CDKN1C, CDKN2A, CDKN2AIP, CDKN2B, CDKN2B-AS1, CDKN2C, CDKN2D, CDKN3,
CDNF, CDO1, CDON, CDPF1, CDR2, CDR2-DT, CDRT15P3, CDS1, CDS2, CDT1, CDV3, CDYL, CDYL-AS1, CDYL2, CEACAM7, CEBPB, CEBPB-AS1, CEBPG, CECR2, CELF1, CELF2, CELF3, CELF4, CELF5, CELF6,
CELSR1, CELSR2, CELSR3, CEMIP, CEMIP2, CEMP1, CENATAC, CEND1, CENPA, CENPB, CENPBD1P, CENPC, CENPE, CENPF, CENPH, CENPI, CENPL, CENPM, CENPN, CENPO, CENPP, CENPS, CENPS-CORT, CENPT, CENPU,
CENPV, CENPX, CEP112, CEP120, CEP126, CEP131, CEP135, CEP15, CEP164, CEP170, CEP19, CEP192, CEP20, CEP250, CEP295, CEP350, CEP41, CEP43, CEP55, CEP57, CEP57L1, CEP63, CEP68, CEP70, CEP72,
CEP76, CEP78, CEP83, CEP83-DT, CEP85, CEP95, CEPT1, CERK, CERKL, CERS1, CERS2, CERS3, CERS4, CERS5, CERS6, CES2, CETN2, CFAP119, CFAP144, CFAP184, CFAP206, CFAP20DC, CFAP210, CFAP221, CFAP251,
CFAP263, CFAP276, CFAP298, CFAP298-TCP10L, CFAP300, CFAP410, CFAP418, CFAP418-AS1, CFAP43, CFAP44, CFAP45, CFAP46, CFAP52, CFAP53, CFAP54, CFAP57, CFAP58, CFAP58-DT, CFAP61, CFAP65-AS1, CFAP68, CFAP73, CFAP74, CFAP77, CFAP91,
CFAP92, CFAP96, CFAP97, CFAP99, CFD, CFL1, CFL1P1, CFL2, CFLAR, CGB7, CGGBP1, CGN, CGNL1, CGRRF1, CH25H, CHAC1, CHAC2, CHAD, CHADL, CHAF1A, CHAF1B, CHAMP1, CHCHD1, CHCHD10, CHCHD2,
CHCHD3, CHCHD4, CHCHD6, CHCHD7, CHCT1, CHD1, CHD1L, CHD2, CHD3, CHD4, CHD5, CHD6, CHD7, CHD9, CHDH, CHEK1, CHEK2, CHERP, CHFR, CHGA, CHGB, CHID1, CHIT1, CHKA, CHKB,
CHKB-DT, CHL1, CHLSN, CHML, CHMP1A, CHMP1B, CHMP2A, CHMP2B, CHMP3, CHMP4A, CHMP4B, CHMP4C, CHMP5, CHMP6, CHN1, CHN2, CHODL, CHP1, CHPF, CHPF2, CHPT1, CHRAC1, CHRD, CHRDL1, CHRDL2,
CHRNA3, CHRNA4, CHRNA5, CHRNA7, CHRNB1, CHRNB4, CHRNE, CHROMR, CHST1, CHST10, CHST11, CHST13, CHST14, CHST3, CHST5, CHST6, CHST9, CHSY1, CHTF8, CHUK, CIAO1, CIAO2B, CIAO3, CIAPIN1, CIB1,
CIB2, CIBAR1, CIBAR1-DT, CIC, CIDEA, CIDEB, CIDECP1, CILK1, CILP2, CIMAP1B, CIMAP1D, CIMAP2, CIMAP3, CIMIP2C, CIMIP6, CIP2A, CIPC, CIRBP, CIRSR, CISD1, CISD2, CISD3, CISH, CIT, CITED1,
CITED2, CIZ1, CKAP2, CKAP2-DT, CKAP2L, CKAP4, CKAP5, CKB, CKLF, CKLF-CMTM1, CKMT2-AS1, CKS1B, CKS2, CLASP1, CLASP2, CLASRP, CLBA1, CLCC1, CLCF1, CLCN2, CLCN3, CLCN4, CLCN5, CLCN6, CLCN7,
CLDN1, CLDN10, CLDN14, CLDN14-AS1, CLDN16, CLDN23, CLDN6, CLDN7, CLDND1, CLDND2, CLEC16A, CLEC2L, CLEC4OP, CLHC1, CLIC1, CLIC3, CLIC4, CLIC5, CLINT1, CLIP1, CLIP2, CLIP4, CLK1, CLK2, CLK3,
CLK4, CLMB, CLMP, CLN5, CLN6, CLN8, CLN8-AS1, CLOCK, CLP1, CLPB, CLPP, CLPSL2, CLPTM1, CLPTM1L, CLPX, CLSTN1, CLSTN2, CLTA, CLTB, CLTC, CLTCL1, CLU, CLUH, CLVS2, CLXN,
CLYBL, CMAS, CMBL, CMC1, CMC2, CMC4, CMIP, CMPK1, CMPK2, CMTM3, CMTM4, CMTM7, CMTR1, CMTR2, CMYA5, CNBD2, CNBP, CNDP2, CNEP1R1, CNGA1, CNGA4, CNIH2, CNIH3, CNIH3-AS2, CNKSR2,
CNMD, CNN1, CNN2, CNNM2, CNOT10, CNOT12, CNOT2, CNOT3, CNOT4, CNOT6, CNOT6L, CNOT7, CNOT8, CNOT9, CNP, CNPPD1, CNPY1, CNPY2, CNPY4, CNR1, CNRIP1, CNST, CNTD1, CNTFR, CNTLN,
CNTN4, CNTN5, CNTNAP2, CNTNAP5, CNTNAP5-DT, CNTRL, CNTROB, COA3, COA4, COA5, COA6, COA6-AS1, COA7, COA8, COASY, COBL, COBLL1, COCH, COG1, COG2, COG3, COG5, COG8, COIL, COL11A2,
COL12A1, COL13A1, COL14A1, COL16A1, COL18A1, COL18A1-AS2, COL19A1, COL1A1, COL1A2, COL24A1, COL25A1, COL25A1-DT, COL2A1, COL4A1, COL4A3, COL4A4, COL5A3, COL6A1, COL6A2, COL6A3, COL6A4P1, COL7A1, COL8A2, COL9A2, COL9A3,
COLEC11, COLEC12, COLGALT1, COMMD1, COMMD10, COMMD2, COMMD3, COMMD3-BMI1, COMMD6, COMMD7, COMMD8, COMP, COMT, COP1, COPB1, COPB2-DT, COPE, COPG1, COPRS, COPS3, COPS5, COPS6, COPS7A, COPS7B, COPS8,
COPS8-DT, COPS9, COPZ1, COPZ2, COQ10A, COQ10B, COQ2, COQ5, COQ6, COQ7, COQ7-DT, COQ8A, COQ8B, COQ9, CORIN, CORO1A, CORO1B, CORO1C, CORO2A, CORO2B, CORO6, CORO7, CORO7-PAM16, COSMOC, COTL1,
COX14, COX15, COX16, COX17, COX18, COX19, COX20, COX4I2, COX5A, COX5B, COX6A1, COX6B2, COX6C, COX8CP1, COXFA4, COXFA4L2, COXFA4L3, CPAMD8, CPAP, CPB2-AS1, CPD, CPE, CPEB1, CPEB1-AS1, CPEB2,
CPEB2-DT, CPEB3, CPEB4, CPED1, CPLANE1, CPLANE2, CPLX1, CPLX2, CPLX3, CPM, CPNE1, CPNE2, CPNE3, CPNE5, CPNE7, CPNE8, CPPED1, CPQ, CPSF1, CPSF2, CPSF3, CPSF4, CPSF6, CPSF7, CPT1A,
CPT1B, CPT1C, CPT2, CPTP, CPVL, CPZ, CR1, CR559946.1, CRABP1, CRABP2, CRACD, CRACDL, CRACR2A, CRACR2B, CRAMP1, CRAT, CRB2, CRB3, CRBN, CRCP, CREB1, CREB3, CREB3L2, CREB3L4, CREB5,
CREBBP, CREBL2, CREBRF, CREBZF, CREG1, CRELD1, CRELD2, CREM, CRHR1, CRIM1, CRIM1-DT, CRIPT, CRISPLD1, CRISPLD2, CRK, CRLF1, CRLF3, CRLS1, CRMP1, CRNKL1, CROCC, CROCCP2, CROCCP3, CROT, CRPPA,
CRTAC1, CRTAP, CRTC1, CRTC2, CRTC3-AS1, CRY1, CRYBA2, CRYBB2P1, CRYBG1, CRYBG2, CRYBG3, CRYGD, CRYGEP, CRYGN, CRYL1, CRYM, CRYZL1, CRYZL2P, CRYZL2P-SEC16B, CS, CSAD, CSE1L-DT, CSF1, CSGALNACT1, CSGALNACT1-AS1,
CSGALNACT2, CSGALNACT2-DT, CSK, CSKMT, CSNK1A1, CSNK1D, CSNK1E, CSNK1G1, CSNK1G2, CSNK2A1, CSNK2A2, CSNK2B, CSPG4, CSPG5, CSPP1, CSRNP2, CSRP1, CSRP1-AS1, CSRP2, CST3, CSTB, CSTF1, CSTF3-DT, CT62, CT66,
CT70, CT75, CTAGE7P, CTBP1, CTBP1-DT, CTBP2, CTBS, CTC1, CTCF, CTDNEP1, CTDP1, CTDP1-DT, CTDSP1, CTDSP2, CTDSPL, CTF1, CTH, CTHRC1, CTIF, CTNNA1, CTNNA1-AS1, CTNNA2, CTNNAL1, CTNNB1, CTNNBIP1,
CTNNBL1, CTNND1, CTNND2, CTNS, CTPS1, CTPS2, CTR9, CTRB2, CTSA, CTSB, CTSC, CTSD, CTSF, CTSH, CTSL, CTSV, CTTN, CTTNBP2, CTTNBP2NL, CTU1, CTU2, CTXN1, CTXND1, CUEDC1, CUEDC2

Factor: NCAPH2 (non-SMC condensin II complex subunit H2)
